TG(20:4(8Z,11Z,14Z,17Z)/22:1(13Z)/20:4(8Z,11Z,14Z,17Z))
Homo sapiens, Harmonizome dataset HMDB Metabolites of Enzymes

Link: http://www.hmdb.ca/metabolites/HMDB55601
Set type: metabolite
Association: protein-metabolite associations by manual literature curation
Measurement: association by literature curation

Genes (34):
APOA1 APOA4 APOA5 APOB APOC3 APOE CD36 CEL CES1 CETP CPT1A CPT1B CPT2 DGAT1 DGAT2 LIPA LIPC LIPE LIPF LIPG LPL MGLL MOGAT1 MOGAT2 MOGAT3
MTTP P4HB PLB1 PNLIP PNLIPRP1 PNLIPRP2 PNPLA3 PNPLA4 SLC27A1
